# cellular ketone body metabolic process (GO:0046950)

Organism: Homo sapiens
Source: miEAA, GO Annotations indirect mature

microRNAs (4):
hsa-miR-100-5p, hsa-miR-155-5p, hsa-miR-26b-5p, hsa-miR-1-3p
